actin crosslink formation
Rattus norvegicus, Gene Ontology annotations

The process in which two or more actin filaments are connected together by proteins that act as crosslinks between the filaments. The crosslinked filaments may be on the same or differing axes.

Identifier: GO:0051764
Synonyms: actin crosslinking; formation of actin crosslink
Parent terms: is a actin filament organization
Aspect: biological process
Evidence codes: IBA biological aspect of ancestor; IDA direct assay; IEA electronic annotation; ISO sequence orthology; ISS sequence or structural similarity

Genes annotated directly (9):
- Flna (filamin A): involved in, IEA; ISO
- Marcks (myristoylated alanine rich protein kinase C substrate): involved in, ISO
- Dpysl3 (dihydropyrimidinase-like 3): involved in, IDA PMID:16181627; IBA
- Efhd2 (EF-hand domain family, member D2): involved in, IEA; ISO
- Eps8 (EGFR pathway substrate 8, signaling adaptor): involved in, ISS; ISO
- Tnnt2 (troponin T2, cardiac type): involved in, IDA PMID:16443664
- Aif1 (allograft inflammatory factor 1): involved in, ISO
- Diaph3 (diaphanous-related formin 3): acts upstream of or within, ISO
- Baiap2 (BAR/IMD domain containing adaptor protein 2): involved in, ISS; IBA; ISO

Genes annotated directly: involved in, IBA (4):
- Dstl1 (dystonin like 1)
- Gas2l2 (growth arrest-specific 2 like 2)
- Gas2l3 (growth arrest-specific 2 like 3)
- Baiap2l1 (BAR/IMD domain containing adaptor protein 2 like 1)
